tuft cell, trachea
Homo sapiens, Human Reference Atlas ASCT+B tables

Located in: tracheal epithelium
Organ: trachea

Gene markers (9):
- EPCAM (epithelial cell adhesion molecule)
- ELF3 (E74 like ETS transcription factor 3)
- TSPAN1 (tetraspanin 1)
- DCLK1 (doublecortin like kinase 1)
- ASCL2 (achaete-scute family bHLH transcription factor 2)
- CDH1 (cadherin 1)
- TRPM5 (transient receptor potential cation channel subfamily M member 5)
- POU2F3 (POU class 2 homeobox 3)
- FXYD3 (FXYD domain containing ion transport regulator 3)

Protein markers (4):
- CDH1 (cadherin 1)
- DCLK1 (doublecortin like kinase 1)
- POU2F3 (POU class 2 homeobox 3)
- TRPM5 (transient receptor potential cation channel subfamily M member 5)
